pigment cell development
Mus musculus, Gene Ontology annotations

The process whose specific outcome is the progression of a pigment cell over time, from its formation to the mature structure. Cell development does not include the steps involved in committing a cell to a pigment cell fate.

Identifier: GO:0070285
Parent terms: is a cell development; part of pigment cell differentiation
Aspect: biological process
Evidence codes: IDA direct assay

Genes annotated directly (2):
- Adamts20 (ADAM metallopeptidase with thrombospondin type 1 motif 20): involved in, IDA PMID:18454205
- Adamts9 (ADAM metallopeptidase with thrombospondin type 1 motif 9): involved in, IDA PMID:18454205
